mmu-miR-466f-3p
Mus musculus, Enrichr library miRTarBase 2017

Set type: experimentally supported targets of a microRNA
Resource: http://mirtarbase.mbc.nctu.edu.tw/

Genes (426):
Abca6, Acot11, Acsf3, Adam9, Adamts9, Adat1, Adcyap1r1, Adig, Agrn, Akap10, Akap5, Aldh1l1, Alkbh1, Alkbh5, Ankle1, Anln, Ap1g1, Apol8, Appl1, Arf3, Arhgap12, Arhgef11, Arid4b, Arl14epl, Arl4c,
Armc2, Armc8, Arsi, Asb13, Ash1l, Atf1, Atf2, Atf3, Atg10, Atm, Atp5mc3, Atp7a, Atxn7, Azi2, B3gat1, B3gnt2, Bace1, Bbc3, Bcas1, Bcl2l15, Bltp3b, Bpifc, Brf1, Bsn, Btnl9,
C11ORF96, C16ORF52, C16ORF91, C2cd4c, C8ORF48, Casz1, Ccdc169, Ccdc82, Ccpg1, Cd200r1, Cdc14a, Cdk19, Cep170b, Cep76, Chek1, Chic1, Chrna7, Chst15, Clec1a, Clic5, Cnr1, Col22a1, Cops7b, Crebrf, Crem,
Cry2, Csnk1e, Csrnp3, Cst3, Ctif, Cwf19l2, Cxcl5, Cyb5r1, Cytip, Dcaf17, Ddit4l, Dennd4a, Dennd4b, Dimt1, Dmtn, Dnajb6, Dnm3, Drp2, Drc5, Dusp18, Dzank1, E2f1, Edaradd, Efnb2, Ehhadh,
Eif2s1, Eif4e, Ell2, Enah, Entrep2, Epha4, Erc1, Ereg, Erlec1, Evi2b, Eya1, Fam107a, Fam168b, Fam169a, Fam227a, Fat3, Fbxl14, Fbxl17, Fech, Fezf2, Fhip2b, Fign, Fkbp6, Fndc1, Fndc3a,
Foxf2, Foxq1, Gabarapl2, Gabpb1, Gfod1, Gja5, Gmeb1, Gnb4, Golt1a, Gpd1l, Gpr85, Grb2, Greb1, Grik3, Gse1, Gsk3b, Gtf2h2, Gxylt1, H1f3, H4c2, Haus2, Hecw1, Hif1an, Hif3a, Hivep3,
Hk2, Cpd, Hook3, Id2, Ido2, Ids, Igsf9, Ikzf2, Il17ra, Inka2, Inpp5d, Insig2, Ints6, Ints8, Itpk1, Itpripl2, Jag2, Kcna4, Kcnb1, Kcng3, Kcnj12, Kctd11, Kdm7a, KIAA2026, Klf8,
Klhl13, Klhl21, Klhl5, Larp1, Ldb3, Lhfpl3, Lin28b, Lin54, Lmx1a, Lonrf1, Loxl3, Lrrc19, Lrrc4c, Lzts3, Mast3, Mast4, Mavs, Mcam, Mcph1, Mdga1, Med20, Mef2a, Memo1, Mkx, Mllt3,
Mmp11, Mmp12, Mrc2, Mrps24, Msr1, Mtf1, Mtfr2, Mtpn, Mtx3, Mylk, Myo7a, Nacc2, Nav2, Nbeal1, Nck2, Ndufc1, Nell2, Nfatc2, Nfatc4, Nfe2l1, Nodal, Npbwr1, Nploc4, Npy1r, Nrg3,
Ntrk3, Nudt18, Nup93, Nyap2, Oas3, Ociad2, Ofd1, Opcml, Or10g3, Pakap, Pappa, Pard6b, Parg, Pbx1, Pcdh15, Pcgf2, Pck1, Pde1a, Pde4dip, Pdf, Pfas, Pgm2l1, Phactr2, Phtf2, Pias1,
Piga, Pik3ca, Pik3r1, Pitpnb, Piwil2, Plag1, Plau, Plcl1, Plekhg3, Plet1, Pnrc2, Pofut1, Pou3f3, Ppargc1a, Ppm1k, Ppp1r14c, Prkcb, Prpf38b, Prr5, Prrg3, Prrx1, Prss22, Psd3, Psma4, Pter,
Ptp4a2, Ptprk, Rabgap1, Rad51c, Rai1, Rap2b, Rapgefl1, Rasa2, Rasal2, Rbbp8nl, Rgl1, Ric8b, Rmi2, Rnasel, Rnf130, Rnf152, Rnf157, Rpf2, Rraga, Rsbn1l, Rsf1, Rtf1, Rtp1, Rufy2, Rwdd4a,
S100pbp, Sash1, Scrt2, Sec62, Septin11, Septin3, SERPINA1, Sin3a, Slamf7, Slc11a2, Slc12a2, Slc16a10, Slc16a9, Slc25a46, Slc28a3, Slc6a17, Slc6a8, Slc7a13, Slc7a2, Slc8a2, Slfn5, SLX1A, Smad2, Smarca4, Smug1,
Spag7, Spg7, Spock2, Spta1, Srek1, Srfbp1, Srgap3, Ss18l1, Ssr1, St3gal5, St6galnac5, Stard8, Ston2, Strip1, Stxbp6, Sycp2, Synpo2l, Synrg, Sytl4, Taf7, Taok3, Tas1r3, Tbc1d13, Tbc1d22b, Tbc1d24,
Tbl1xr1, Tbx20, Tbx22, Tcf12, Tcf4, Tcf7l2, Tdrd1, Tent5a, Tet2, Tfcp2l1, Tll1, Tlr4, Tlr6, Tmem151b, Tmem161b, Tmem178b, Tmem196, Tmem201, Tmem220, Tmem25, Tmprss13, Tnfrsf11a, Tnrc6b, TPTE2, Trhr,
Trim25, Trim36, Trim44, Trim5, Trim62, Trmt10a, Trmt61a, Trpc6, Ubac1, Ubn2, Uggt1, Uggt2, UGT2B7, Unc5a, Unc5c, Usp27x, Usp29, Vangl2, Vegfa, Vps26a, Vwa5a, Wbp1l, Wdr12, Wdr26, Wfs1,
Wtap, Xiap, Xk, Xkr9, Xpnpep3, Xylt1, Zbtb16, Zbtb34, Zbtb39, Zbtb6, Zbtb7b, Zc3h12d, Zfand2a, Zfand5, Zfhx3, Zfp326, Zfp462, Zfp516, Zfp518b, Zfp827, Zfyve26, ZNF169, ZNF444, ZNF648, ZNF669,
ZNF839
